Organism: Homo sapiens
Source: Harmonizome dataset HMDB Metabolites of Enzymes
Set type: metabolite
Association: protein-metabolite associations by manual literature curation
Measurement: association by literature curation

Genes (34):
- APOA1 (apolipoprotein A1)
- APOA4 (apolipoprotein A4)
- APOA5 (apolipoprotein A5)
- APOB (apolipoprotein B)
- APOC3 (apolipoprotein C3)
- APOE (apolipoprotein E)
- CD36 (CD36 molecule (CD36 blood group))
- CEL (carboxyl ester lipase)
- CES1 (carboxylesterase 1)
- CETP (cholesteryl ester transfer protein)
- CPT1A (carnitine palmitoyltransferase 1A)
- CPT1B (carnitine palmitoyltransferase 1B)
- CPT2 (carnitine palmitoyltransferase 2)
- DGAT1 (diacylglycerol O-acyltransferase 1)
- DGAT2 (diacylglycerol O-acyltransferase 2)
- LIPA (lipase A, lysosomal acid type)
- LIPC (lipase C, hepatic type)
- LIPE (lipase E, hormone sensitive type)
- LIPF (lipase F, gastric type)
- LIPG (lipase G, endothelial type)
- LPL (lipoprotein lipase)
- MGLL (monoglyceride lipase)
- MOGAT1 (monoacylglycerol O-acyltransferase 1)
- MOGAT2 (monoacylglycerol O-acyltransferase 2)
- MOGAT3 (monoacylglycerol O-acyltransferase 3)
- MTTP (microsomal triglyceride transfer protein)
- P4HB (prolyl 4-hydroxylase subunit beta)
- PLB1 (phospholipase B1)
- PNLIP (pancreatic lipase)
- PNLIPRP1 (pancreatic lipase related protein 1)
- PNLIPRP2 (pancreatic lipase related protein 2 (gene/pseudogene))
- PNPLA3 (patatin like domain 3, 1-acylglycerol-3-phosphate O-acyltransferase)
- PNPLA4 (patatin like domain 4, phospholipase and triacylglycerol lipase)
- SLC27A1 (solute carrier family 27 member 1)

Set: TG(22:5(7Z,10Z,13Z,16Z,19Z)/20:3(5Z,8Z,11Z)/22:5(7Z,10Z,13Z,16Z,19Z))
Link: http://www.hmdb.ca/metabolites/HMDB55840
